microRNA set: Sfr1
Species: Mus musculus
Database: miEAA, miRTarBase mature

microRNAs (1):
mmu-miR-181a-5p
